Inositol Phosphate Metabolism
Rattus norvegicus, SMPDB, Enrichment Map gene sets

Identifier: SMP0000462
Note: members projected from human orthologs

Genes (12):
Isyna1, Itpka, Impa1, Itpk1, Ppip5k1, Nudt3, Inpp4b, Ip6k1, Inpp4a, Inpp1, Ippk, Ipmk
